mmu-miR-6405
Mus musculus, DIANA-TarBase v9

Targets supported by HITS-CLIP (6):
- Flot2 (flotillin 2)
- Itsn2 (intersectin 2)
- Lamp1 (lysosomal-associated membrane protein 1)
- Msn (moesin)
- Rad54l (RAD54 like (S. cerevisiae))
- Zfx (zinc finger protein X-linked)
